Compound: PD170023
Species: Homo sapiens
Database: Probes & Drugs

Targets (4):
- ITK (IL2 inducible T cell kinase): covalent; biochemical pActivity 8.66; cellular pActivity 8.66
- EGFR (epidermal growth factor receptor): cellular pActivity 6.82
- BTK (Bruton tyrosine kinase): cellular pActivity 6.54
- JAK3 (Janus kinase 3): cellular pActivity 7.16
